# 5S rRNA binding

Organism: Macaca mulatta
Source: Gene Ontology annotations
Aspect: molecular function
Evidence codes: IBA biological aspect of ancestor; IEA electronic annotation

Binding to a 5S ribosomal RNA, the smallest RNA constituent of a ribosome.

Genes annotated directly (3):
- MRPL18 (mitochondrial ribosomal protein L18): enables, IBA
- NOP53 (NOP53 ribosome biogenesis factor): enables, IBA; IEA
- F6SPM3: enables, IBA

Genes annotated directly: enables, IEA (8):
- RRS1 (ribosome biogenesis regulator 1 homolog)
- GTF3A (general transcription factor IIIA)
- A0A1D5R9V0
- MDM2 (MDM2 proto-oncogene)
- RPL5 (ribosomal protein L5)
- A0A1D5QQN2
- TST (thiosulfate sulfurtransferase)
- RPF2 (ribosome production factor 2 homolog)

Identifier: GO:0008097
Parent terms: is a rRNA binding
